Organism: Homo sapiens
Source: Harmonizome dataset GeneSigDB Published Gene Signatures
Set type: PubMedID
Association: gene-PubMedID associations by PubMedID of publication reporting gene signature
Measurement: association by data aggregation

Genes (14):
CCNB1, CCNG1, CDK1, EIF2AK2, GSPT1, KLF6, LDHB, MCM4, MELK, PTP4A1, RAC1, RAD21, RBBP4, SEPTIN7

Set: 12115547-Table1
Study: PMID:12115547
Link: http://genesigdb.org/genesigdb/signaturedetail.jsp?signatureId=12115547-Table1
